# positive regulation of response to food

Organism: Homo sapiens
Source: Gene Ontology annotations
Aspect: biological process
Evidence codes: IEA electronic annotation

Any process that activates, maintains, or increases the rate of a response to a food stimulus.

Genes annotated directly (1):
- GHRL (ghrelin and obestatin prepropeptide): involved in, IEA

Further genes annotated to more specific terms (5):
AGRP, FBN1, GHSR, MGRN1, NPY

Identifier: GO:0032097
Synonyms: up regulation of response to food; up-regulation of response to food; upregulation of response to food
Parent terms: is a regulation of response to food; is a positive regulation of response to nutrient levels
Regulates: positively regulates response to food
Child terms with annotated genes: positive regulation of appetite (6)
